Organism: Mus musculus
Source: MSigDB 2026.2.Mm, GO biological process

Members (27):
Snta1, Ank2, Cacna2d1, Kcne5, Scn4b, Cav3, Kcna5, Kcnh2, Akap9, Kcne1, Cacna1d, Kcne3, Nos1ap, Casq2, Sptbn4, Kcnq1, Wdr1, Nppa, Rnf207, Scn5a, Scn1b, Flna, Kcne4, Gja1, Kcne2,
Gja5, Zmpste24

Gene set: GOBP_REGULATION_OF_CARDIAC_MUSCLE_CELL_MEMBRANE_REPOLARIZATION
regulation of cardiac muscle cell membrane repolarization
Exact source: GO:0099623
